Abnormal erythrocyte enzyme concentration or activity
Homo sapiens, Human Phenotype Ontology gene annotations

An altered level of any enzyme to act as catalysts within erythrocytes. This term includes changes due to altered activity of an enzyme.

Identifier: HP:0030272
Synonyms: Abnormal erythrocyte enzyme level
Parent terms: is a Abnormal erythrocyte morphology; is a Abnormal enzyme concentration or activity
Child terms with annotated genes: Reduced red cell pyruvate kinase level (2); Reduced erythrocyte porphobilinogen deaminase activity (1); Reduced erythrocyte arginase activity (1); Reduced erythrocyte galactose-1-phosphate uridylyltransferase activity (1); Abnormal erythrocyte adenosine deaminase activity (27); Reduced erythrocyte gamma-glutamyl cysteine synthetase activity (1); Decreased erythrocyte nicotinamide adenine dinucleotide-cytochrome b5 reductase activity (1); Reduced erythrocyte inosine triphosphatase activity (1); Reduced erythrocyte uroporphyrinogen III cosynthase activity (1); Reduced erythrocyte glutathione reductase activity (1); Decreased erythrocyte fructose-1,6-bisphosphate aldolase activity (1); Reduced erythrocyte bisphosphoglycerate mutase activity (1); Reduced erythrocyte adenylate kinase activity (1); Reduced erythrocyte hexokinase activity (1); Reduced erythrocyte galactokinase activity (1)

Genes with this phenotype in their diseases (8):
- ALAD (aminolevulinate dehydratase): Porphyria due to ALA dehydratase deficiency (ORPHA:100924, frequent)
- GALT (galactose-1-phosphate uridylyltransferase): Classic galactosemia (ORPHA:79239, very frequent)
- KHK (ketohexokinase): Essential fructosuria (ORPHA:2056, very frequent)
- PHKA2 (phosphorylase kinase regulatory subunit alpha 2): Glycogen storage disease due to liver phosphorylase kinase deficiency (ORPHA:264580, very frequent)
- PHKG2 (phosphorylase kinase catalytic subunit gamma 2): Glycogen storage disease due to liver phosphorylase kinase deficiency (ORPHA:264580, very frequent)
- PIGA (phosphatidylinositol glycan anchor biosynthesis class A): Paroxysmal nocturnal hemoglobinuria (ORPHA:447, obligate)
- PRPS1 (phosphoribosyl pyrophosphate synthetase 1): Lethal ataxia with deafness and optic atrophy (ORPHA:1187, very frequent)
- VPS13A (vacuolar protein sorting 13 homolog A): Choreoacanthocytosis (ORPHA:2388, frequent)

Further genes annotated to more specific terms (41):
- RPS24 (ribosomal protein S24)
- RPL8 (ribosomal protein L8)
- KLF1 (KLF transcription factor 1)
- RPS17 (ribosomal protein S17)
- RPL18 (ribosomal protein L18)
- GALK1 (galactokinase 1)
- HMBS (hydroxymethylbilane synthase)
- RPL15 (ribosomal protein L15)
- ADA (adenosine deaminase)
- AK1 (adenylate kinase 1)
- UROS (uroporphyrinogen III synthase)
- HEATR3 (HEAT repeat containing 3)
- ARG1 (arginase 1)
- ALDOA (aldolase, fructose-bisphosphate A)
- RPS27 (ribosomal protein S27)
- RPS15A (ribosomal protein S15a)
- GATA1 (GATA binding protein 1)
- RPS10 (ribosomal protein S10)
- RPL26 (ribosomal protein L26)
- GSR (glutathione-disulfide reductase)
- GCLC (glutamate-cysteine ligase catalytic subunit)
- BPGM (bisphosphoglycerate mutase)
- PKLR (pyruvate kinase L/R)
- RPS26 (ribosomal protein S26)
- ITPA (inosine triphosphatase)
- RPL31 (ribosomal protein L31)
- RPS20 (ribosomal protein S20)
- RPL5 (ribosomal protein L5)
- RPL35A (ribosomal protein L35a)
- RPS19 (ribosomal protein S19)
- TSR2 (TSR2 ribosome maturation factor)
- RPL9 (ribosomal protein L9)
- RPS28 (ribosomal protein S28)
- ADA2 (adenosine deaminase 2)
- RPL11 (ribosomal protein L11)
- CYB5R3 (cytochrome b5 reductase 3)
- RPS29 (ribosomal protein S29)
- HK1 (hexokinase 1)
- RPL35 (ribosomal protein L35)
- RPS7 (ribosomal protein S7)
- RPL27 (ribosomal protein L27)
